MP_FAILURE_TO_GASTRULATE
Mus musculus, MSigDB 2026.2.Mm, Mammalian Phenotype Ontology

inability to differentiate and invaginate the primary germ layers

Exact source: MP:0001696

Members (111):
- Ndufs8 (NADH:ubiquinone oxidoreductase core subunit S8)
- Gata4 (GATA binding protein 4)
- Smad4 (SMAD family member 4)
- Ramac (RNA guanine-7 methyltransferase activating subunit)
- Txnrd1 (thioredoxin reductase 1)
- Sepsecs (Sep (O-phosphoserine) tRNA:Sec (selenocysteine) tRNA synthase)
- Tfap2c (transcription factor AP-2, gamma)
- Mrps18c (mitochondrial ribosomal protein S18C)
- Ccdc93 (coiled-coil domain containing 93)
- Snrnp40 (small nuclear ribonucleoprotein 40 (U5))
- Mrpl22 (mitochondrial ribosomal protein L22)
- Nf2 (neurofibromin 2)
- Atad3a (ATPase family, AAA domain containing 3A)
- Nhlrc2 (NHL repeat containing 2)
- Zbtb17 (zinc finger and BTB domain containing 17)
- Ndufa13 (NADH:ubiquinone oxidoreductase subunit A13)
- Bmpr2 (bone morphogenetic protein receptor type 2)
- Mtpap (mitochondrial poly(A) polymerase)
- Ctnnb1 (catenin beta 1)
- Gpx4 (glutathione peroxidase 4)
- Trim59 (tripartite motif-containing 59)
- Cxxc1 (CXXC finger protein 1)
- Ezh2 (enhancer of zeste 2 polycomb repressive complex 2 subunit)
- Timm22 (translocase of inner mitochondrial membrane 22)
- Setd1a (SET domain containing 1A)
- 2310011J03Rik (RIKEN cDNA 2310011J03 gene)
- Rbm14 (RNA binding motif protein 14)
- Pnn (pinin)
- Gclc (glutamate-cysteine ligase, catalytic subunit)
- Arid1a (AT-rich interaction domain 1A)
- Wnt3 (WNT family member 3)
- Rab7 (RAB7, member RAS oncogene family)
- Stat3 (signal transducer and activator of transcription 3)
- Sptssa (serine palmitoyltransferase, small subunit A)
- Arc (activity regulated cytoskeletal-associated protein)
- Ccdc59 (coiled-coil domain containing 59)
- Strn3 (striatin, calmodulin binding protein 3)
- Tomm70a (translocase of outer mitochondrial membrane 70A)
- Isca1 (iron-sulfur cluster assembly 1)
- Rnf2 (ring finger protein 2)
- Mrps22 (mitochondrial ribosomal protein S22)
- Myh9 (myosin, heavy polypeptide 9, non-muscle)
- Ska2 (spindle and kinetochore associated complex subunit 2)
- Alg13 (asparagine-linked glycosylation 13)
- Mtx2 (metaxin 2)
- Nars2 (asparaginyl-tRNA synthetase 2 (mitochondrial)(putative))
- Lmbrd1 (LMBR1 domain containing 1)
- Ylpm1 (YLP motif containing 1)
- Cops3 (COP9 signalosome subunit 3)
- B4gat1 (beta-1,4-glucuronyltransferase 1)
- Hars2 (histidyl-tRNA synthetase 2)
- Eipr1 (EARP complex and GARP complex interacting protein 1)
- Ubiad1 (UbiA prenyltransferase domain containing 1)
- Uqcr10 (ubiquinol-cytochrome c reductase, complex III subunit X)
- Mob4 (MOB family member 4, phocein)
- Trit1 (tRNA isopentenyltransferase 1)
- Ipo11 (importin 11)
- Taf13 (TATA-box binding protein associated factor 13)
- Mars2 (methionine-tRNA synthetase 2 (mitochondrial))
- Foxd3 (forkhead box D3)
- Metap2 (methionine aminopeptidase 2)
- Bcs1l (BCS1 homolog, ubiquinol-cytochrome c reductase complex chaperone)
- Ext2 (exostosin glycosyltransferase 2)
- Fastkd5 (FAST kinase domains 5)
- Sdhaf2 (succinate dehydrogenase complex assembly factor 2)
- Mrps25 (mitochondrial ribosomal protein S25)
- Smad2 (SMAD family member 2)
- Pkm (pyruvate kinase, muscle)
- Ap2s1 (adaptor-related protein complex 2, sigma 1 subunit)
- Hnrnpc (heterogeneous nuclear ribonucleoprotein C)
- Ndufa9 (NADH:ubiquinone oxidoreductase subunit A9)
- Mrpl44 (mitochondrial ribosomal protein L44)
- Cops5 (COP9 signalosome subunit 5)
- Ndufa11 (NADH:ubiquinone oxidoreductase subunit A11)
- Efl1 (elongation factor like GTPase 1)
- Ddx59 (DEAD box helicase 59)
- Rps27 (ribosomal protein S27)
- Sbds (SBDS ribosome maturation factor)
- Hnf1b (HNF1 homeobox B)
- Pax3 (paired box 3)
- Washc4 (WASH complex subunit 4)
- Tpk1 (thiamine pyrophosphokinase)
- Dolk (dolichol kinase)
- Tjp2 (tight junction protein 2)
- Armc5 (armadillo repeat containing 5)
- Nup54 (nucleoporin 54)
- Chd1 (chromodomain helicase DNA binding protein 1)
- Pik3c3 (phosphatidylinositol 3-kinase catalytic subunit type 3)
- Hlcs (holocarboxylase synthetase (biotin- [propriony-Coenzyme A-carboxylase (ATP-hydrolysing)] ligase))
- Ext1 (exostosin glycosyltransferase 1)
- Cenpo (centromere protein O)
- Actr8 (ARP8 actin-related protein 8)
- Eif4g2 (eukaryotic translation initiation factor 4, gamma 2)
- Glrx3 (glutaredoxin 3)
- Elof1 (ELF1 homolog, elongation factor 1)
- Casc3 (exon junction complex subunit)
- Wdr25 (WD repeat domain 25)
- Arpp19 (cAMP-regulated phosphoprotein 19)
- Clpx (caseinolytic mitochondrial matrix peptidase chaperone subunit)
- Lamb1 (laminin B1)
- Hira (histone cell cycle regulator)
- Mesd (mesoderm development LRP chaperone)
- Mrpl3 (mitochondrial ribosomal protein L3)
- Syf2 (SYF2 homolog, RNA splicing factor (S. cerevisiae))
- Xrcc1 (X-ray repair complementing 1)
- Borcs6 (BLOC-1 related complex subunit 6)
- Serpinb5 (serine (or cysteine) peptidase inhibitor, clade B, member 5)
- Ube2m (ubiquitin-conjugating enzyme E2M)
- Kdm1a (lysine (K)-specific demethylase 1A)
- Exosc1 (exosome component 1)
- Rab11a (RAB11A, member RAS oncogene family)
